macaque
Homo sapiens, Harmonizome dataset GeneRIF Biological Term Annotations

Set type: biological term
Association: gene-biological term associations from literature-supported statements describing functions of genes
Measurement: association by literature curation

Genes (9):
- SPAG9 (sperm associated antigen 9)
- SCN1A (sodium voltage-gated channel alpha subunit 1)
- MCPH1 (microcephalin 1)
- LGALS3BP (galectin 3 binding protein)
- B4GALNT2 (beta-1,4-N-acetyl-galactosaminyltransferase 2 (SID blood group))
- BST2 (bone marrow stromal cell antigen 2)
- TRIM5 (tripartite motif containing 5)
- CAV1 (caveolin 1)
- SAMHD1 (SAM and HD domain containing deoxynucleoside triphosphate triphosphohydrolase 1)
